Organism: Candidozyma auris
Source: Gene Ontology annotations
Aspect: biological process
Evidence codes: IEA electronic annotation

Genes annotated directly: acts upstream of or within, IEA (9):
B9J08_004495, B9J08_002294, B9J08_004598, B9J08_003080, B9J08_002490, B9J08_003680, B9J08_003477, B9J08_002121, B9J08_000770

GO term: mRNA cis splicing, via spliceosome
The joining together, after removal of an intervening sequence composed of one or more introns, of two segments of the same RNA molecule via spliceosomal catalysis to produce an mRNA composed only of exon sequences that all came from the same primary transcript.
Identifier: GO:0045292
Synonyms: nuclear mRNA cis splicing, via spliceosome
Parent terms: is a mRNA splicing, via spliceosome
